Organism: Candida albicans SC5314
Source: Gene Ontology annotations
Aspect: biological process
Evidence codes: IEA electronic annotation

Genes annotated directly (2):
- CAALFM_C400950CA: acts upstream of or within, IEA
- CAALFM_C201920CA (uncharacterized protein): acts upstream of or within, IEA

GO term: triglyceride mobilization
The release of triglycerides, any triester of glycerol, from storage within cells or tissues, making them available for metabolism.
Identifier: GO:0006642
Synonyms: triacylglycerol mobilization
Parent terms: is a triglyceride metabolic process
